# HAND1 (heart and neural crest derivatives expressed 1)

Organism: Homo sapiens
Source: TFLink, small- and large-scale evidence

Targets (391):
ABCA4, ACACA, ACER3, ACTN2, ACTR1B, ACTR3, ACVR2A, ADAM22, ADAMTS18, ADGRA2, ADGRV1, AGK, AGPAT3, AHDC1, AIMP1, AK4, AKR7A2, ALDH1A2, ALDH3B1, ALPK2, AMD1, AMIGO1, AMOTL1, AMT, ANKDD1A,
ANKRD10, ANKRD18B, ANKRD40, ANXA8L1, AP1G1, APBA2, APLP2, ARHGDIB, ARHGEF11, ARID4A, ARRDC3, ASB6, ASH1L, ASXL3, ATP5F1A, ATP6V1B2, BCL7C, BECN1, BICD1, BICDL1, BLZF1, BOD1, C11orf68, C2orf92, CACYBP,
CAPRIN2, CAPS2, CASP3, CBFA2T2, CBX6, CCDC122, CCDC124, CCDC92, CDC14B, CDC16, CDH11, CDK12, CDK17, CDK18, CDKN2D, CDRT4, CDS1, CDYL, CELSR1, CFAP44, CFL2, CHEK1, CHKA, CHMP4B, CLCNKA,
CLDN10, CMAS, CMTR1, COQ8B, COX19, COXFA4, CPLANE1, CRLF3, CRYGN, CRYZL1, CSK, CSRNP1, CTBP1, CTDP1, CTTNBP2, CTXND1, CUL4A, CWC25, DAB2IP, DESI2, DGKZ, DIAPH1, DNAAF1, DNAI1, DNAJC21,
DNAJC27, DNM1L, DOK4, DPYD, DRAP1, DUSP1, DYNC1LI2, ECHDC1, EDC3, EEF1AKMT3, EFHC1, EFHD2, EGLN2, EIF4G1, ELOVL2, ELOVL7, ENHO, ENTPD2, EPB41L3, EPOR, EPS15, ERF, ETV5, EXOSC9, FAM114A1,
FAM13B, FAM163B, FAM181B, FAM222B, FAM89A, FASTKD4, FBLN7, FBXL5, FBXO2, FHAD1, FHIP2A, FKBP10, FOXN3, FRMD6, FRMPD2, FSTL3, FUCA2, FYN, GABRA5, GABRP, GAS1, GATC, GCFC2, GEMIN7, GEMIN8,
GLI2, GLIPR1L2, GLUL, GNA11, GNAI1, GNB4, GPAM, GPBAR1, HASPIN, HDAC2, HDAC6, HEY2, HIPK1, HLCS, HOOK1, HRK, HSDL1, HSPB6, HSPB7, ICE2, ID2, IDH2, IKZF2, IL1R1, INPP5F,
ISL1, ISY1, ITGAE, KAT6A, KCNAB2, KCNB1, KCTD11, KCTD14, KCTD18, KCTD7, KDM2A, KDM4C, KHK, KIF21A, KLHL22, KPTN, LACC1, LAMP1, LEMD2, LHFPL2, LIMS1, LMBRD1, LRRC23, LTBR, LUZP1,
MAGOHB, MAML3, MAN1C1, MAP2, MAPRE2, MARK4, MARVELD1, MBOAT2, MDK, MED15, MET, METTL1, MFAP3L, MFSD12, MGAT5, MGAT5B, MID1, MINK1, MITF, MNT, MROH6, MRPS17, MT-ND2, MT-ND4, MT-ND6,
MTA3, MTRES1, MUC4, MYADM, MYO1D, NAXE, NCOA2, NEDD4L, NHSL1, NKX2-3, NME7, NME9, NNT, NOP56, NPL, NT5C2, NXPE3, OLFML3, OSBPL8, P2RY6, P3H4, P4HB, PALM, PAQR8, PARVA,
PCID2, PDCD7, PDE4D, PDGFC, PDHB, PDXDC1, PEF1, PHF10, PIAS2, PIK3C2B, PINX1, PKM, PKMYT1, PKP4, PLA2G6, PON2, POPDC2, PPA2, PPIL6, PPP1R3E, PPP2R2A, PRIMPOL, PRMT3, PROSER3, PSD3,
PSKH2, PSME3, PSTK, PTCH1, PXK, RAB12, RAB2A, RAB31, RAB7B, RAC2, RAI14, RALY, RANBP3, RBMS1, RDX, RERE, RESF1, RFLNA, RIC8B, RNF121, RNF141, RNF187, RPL18, RSRC1, RTN4,
RUNX1T1, S100A11, S100A2, SCMH1, SCN8A, SCNN1A, SEMA3C, SEMA5A, SEPTIN9, SGO2, SGSM1, SH2D7, SH3BP4, SHISAL2B, SIAH2, SIRT2, SKIL, SLC11A2, SLC12A8, SLC16A1, SLC22A2, SLC25A33, SLC30A1, SLC35B1, SLC38A2,
SLC66A1, SMARCAD1, SMPD2, SMURF2, SORL1, SOX7, SP6, SPG21, SPHK2, SPRY4, SPSB2, SRF, SRSF12, SSH1, SSU72, ST3GAL1, ST6GAL2, ST6GALNAC6, STAT1, SUPT16H, SUPT4H1, SVEP1, SVOPL, SYBU, SYDE2,
SYNJ1, TBCK, TBL1XR1, TCF7L2, TFAP4, THY1, TMEM17, TMEM245, TNFAIP3, TNNT2, TPP2, TRIAP1, TRNP1, TSLIG2, TTLL7, TUBA1B, U2AF2, UBAP2, UBE2S, ULK1, USP25, VMA21, VPS13D, VPS51, VRK3,
VSIG10, WNT3, WNT7B, WNT9B, WWC1, ZBTB34, ZNF426, ZNF473, ZNF510, ZNF527, ZNF614, ZNF639, ZNF664, ZNF682, ZNF761, ZNF813
